Organism: Mus musculus
Source: miEAA, miRTarBase mature

microRNAs (4):
mmu-miR-136-5p, mmu-miR-24-3p, mmu-miR-425-5p, mmu-miR-7b-5p

microRNA set: Negr1
